Organism: Homo sapiens
Source: Enrichr library Rummagene signatures
Set type: gene sets mined from supplementary tables of open-access papers
Resource: https://rummagene.com/

Labelled up (706):
AARS2, ABCA2, ABCA3, ABCC3, ABCC4, ABCD3, ABHD15, ABHD6, ABR, ACADVL, ACAP3, ACKR3, ACSS1, ACSS2, ACTB, ACTR3, ACTR6, ADAMTS1, ADAMTS14, ADAMTS7, ADAMTS9, ADD1, ADGRG2, ADORA1, AFAP1L1,
AFAP1L2, AGFG2, AGPAT3, AHNAK2, ALDH2, ALDH3B1, ALDH5A1, ALG9, AMPD3, AMZ2, ANGPTL4, ANK2, ANKRD29, ANKRD44, ANO8, ANXA4, AOPEP, APAF1, APBB1, APBB2, APH1B, APLN, AQP3, ARAP3, ARHGAP21,
ARHGAP27, ARHGAP40, ARHGAP45, ARHGEF10L, ARHGEF3, ARHGEF40, ARL8A, ARRB1, ARRDC1, ARSA, ARTN, ASAP3, ATL1, ATP10A, ATP11C, ATP1B1, ATP8A1, ATP8B3, ATRN, ATXN1, AXIN2, B3GALNT1, B3GALT4, B3GNT5, B3GNT9,
B4GAT1, BAMBI, BASP1, BBS2, BIRC8, BLVRB, BMP1, BMP4, BUB1B-PAK6, C2CD2, CA12, CABLES2, CALM2, CAMK1D, CANX, CAST, CBFB, CBX4, CBX6, CCDC107, CCDC136, CCDC69, CCDC85C, CD14, CD151,
CD44, CD99L2, CDC27, CDC42EP4, CDH11, CDK17, CDK2AP2, CDKN1C, CDKN2AIP, CDYL2, CELSR1, CEMIP, CEP135, CERCAM, CHCHD10, CHMP6, CHST15, CHST2, CHST3, CHSY3, CIB1, CKAP4, CKB, CLCC1, CLCF1,
CLDN7, CLMP, CLSTN1, CLU, CMTM3, CNTNAP1, COL18A1, COL4A1, COL4A2, COL6A1, COLGALT1, COQ2, CORO1B, CORO2A, CPEB2, CPNE2, CPOX, CRAT, CRIP2, CSGALNACT1, CST3, CTNNB1, CTSL, CTSV, CTSZ,
CUEDC1, CUEDC2, CUL1, CXXC5, CYB561, CYB5D2, CYP2S1, DAG1, DBN1, DCAF5, DCBLD1, DCPS, DDR1, DENND4A, DGAT2, DGKQ, DIP2C, DIPK1A, DIS3L, DLG5, DOCK11, DOCK4, DOCK9, DPP4, DPP9,
DPYSL2, DSCC1, DSG2, DUSP4, DYRK2, EDEM3, EEF1A2, EFCAB14, EFEMP1, EFNA5, EFNB2, EGFR, EHD2, EIF3J, ELFN2, EMB, ENDOD1, ENTPD3, EPB41L1, EPB41L4B, EPDR1, EPHA4, ESAM, ESYT2, EVC,
EXOC2, EXOC6B, EXTL3, FADS3, FAM135A, FAM3C, FAM47E, FAM47E-STBD1, FAM53B, FAM81A, FARP1, FBLIM1, FBN1, FBXO6, FCHO2, FHOD1, FHOD3, FIBP, FITM2, FLOT2, FMNL3, FOXF2, FOXP1, FOXQ1, FRMD4B,
FSTL3, FUT8, FXYD5, FZD1, FZD6, FZD8, G0S2, GAB2, GAB4, GALE, GALK1, GALNT10, GALNT12, GALNT18, GALNT3, GAS2L1, GCC2, GCKR, GDPD5, GEMIN8, GFPT2, GHDC, GJB2, GLUD1, GLUD2,
GNAI2, GNAQ, GNB1, GNB2, GNB4, GOLGA4, GOLGA7B, GOLM1, GPC1, GPN2, GPR68, GPRC5C, GPRIN1, GPSM1, GPX7, GRIK4, GRK5, GSAP, GSKIP, GTF3C4, H2AZ2, HACD1, HCFC1R1, HDAC11, HES2,
HHAT, HIC1, HIF1A, HINT3, HSPA1A, HSPB1, HTR7, HTRA1, HYCC1, ID1, IDS, IGF1R, IGFBP1, IKBIP, IL4R, IMPDH1, INPPL1, IQSEC2, IRF1, IRX5, ITCH, ITGB3, ITGB4, ITGB8, ITM2B,
JADE2, JAG1, JKAMP, JUN, KCNK6, KCTD12, KIF7, KLC1, KLF13, KLF6, KLHL2, KMT2C, KREMEN1, KRT19, L1CAM, LACC1, LAMA3, LAYN, LBH, LDB1, LEMD2, LGALS3, LHFPL2, LIMD1, LMNA,
LONRF1, LPIN3, LRIG1, LRP5, LRRC45, LRRFIP1, LTBP1, LTK, LY6E, MAL2, MALL, MAP1B, MAP3K21, MAP4K2, MAP4K5, MAP7D1, MAPK11, MAPKAPK3, MARVELD1, MATN2, MBLAC2, MBOAT1, MBTPS1, MCAM, MCFD2,
MCUB, MELTF, METRNL, MFAP2, MGAT2, MICALL1, MICALL2, MICOS10-NBL1, MIMS2, MKNK2, MOV10, MPG, MPP1, MPPE1, MPRIP, MSANTD3-TMEFF1, MTCL3, MTIF3, MTM1, MTMR4, MXD4, MXI1, MYADM, MYO18A, MYO1C,
MYO1E, MYO5A, NAAA, NAB1, NACC2, NAGA, NAV1, NBL1, NCOA1, NDFIP1, NDUFB10, NECTIN1, NEDD4, NEK4, NEURL1B, NFKBIA, NGFR, NIN, NIPAL2, NLRX1, NME3, NOG, NOL4L, NPTXR, NRIP3,
NRP2, NTN4, NUDT22, NUF2, NXN, OAS3, OGFR, OLFML2A, OLFML2B, ORAI2, OSBPL5, OSTM1, P2RY6, P3H4, P4HA2, PACSIN3, PAFAH1B2, PAK6, PALM2AKAP2, PAPPA, PAQR8, PARD6G, PARP10, PCBP4, PCDH1,
PCDH7, PCGF5, PCTP, PCYT2, PDE4A, PDIA6, PDLIM7, PDXK, PDZD2, PEX3, PGLS, PHF20L1, PHLDA2, PHLDA3, PHLDB1, PHLPP2, PIEZO1, PIK3C2B, PIK3CD, PINK1, PITPNC1, PITPNM3, PLA2R1, PLAU, PLAUR,
PLCB3, PLCD1, PLEKHA1, PLEKHM1, PLOD1, PLOD3, PLXNA2, PLXNB2, PLXND1, PMP22, PNMA1, PNMA2, POLR3G, POLR3GL, POMT1, PPARG, PPARGC1A, PPFIBP2, PPIC, PPP1R14B, PPP1R3D, PPP1R7, PPP2R2C, PPP6R3, PRDX5,
PRKAG2, PRLR, PROS1, PRSS12, PSAT1, PSMD7, PTBP3, PTPRF, PTPRS, PTPRU, PXDN, PYCARD, QKI, QSOX1, RAB11FIP1, RAB11FIP5, RAB18, RAB31, RAB34, RAB43, RABGEF1, RAI14, RALGDS, RAP2C, RASA3,
RASSF5, RBM24, RCN1, RDX, RECK, RGS10, RGS19, RHBDF1, RILP, RIMS3, RING1, RNF135, RNF144A, RNF182, RNF187, RNF214, RO60, RPL36A, RPL36AL, RPS6KC1, RRBP1, S100A6, SACK1D, SAMD4A, SANBR,
SAPCD2, SARAF, SBF1, SCAMP1, SCARA3, SCN1B, SDC1, SDC2, SDC3, SECTM1, SEMA4C, SEMA7A, SEPTIN8, SERINC2, SERPINB6, SESN3, SESTD1, SETD7, SFXN1, SGCB, SGPL1, SH3BP1, SHARPIN, SHFL, SHROOM2,
SIAH1, SIGIRR, SIX1, SLC16A2, SLC16A3, SLC16A6, SLC16A7, SLC27A4, SLC30A1, SLC30A4, SLC31A2, SLC35A3, SLC35C1, SLC37A2, SLC39A6, SLC40A1, SLC41A2, SLC44A1, SLC66A1, SLC66A3, SLCO3A1, SLFN5, SLK, SMAP1, SMARCD3,
SMIM10L1, SNAPC2, SNED1, SNPH, SNTA1, SNX9, SORBS3, SORCS2, SORL1, SOX12, SOX13, SOX4, SPAG9, SPR, SPSB1, SPTAN1, SS18L1, SSBP3, SSPN, ST3GAL5, ST6GALNAC2, STEAP1, STEAP1B, STEAP3, STK17B,
STK3, STMN3, STYX, SUN2, SUSD3, SVIL, SYNC, SYNGR2, SYT11, SYT12, SYT15, SYT15B, SYTL2, TADA2B, TATDN1, TAX1BP3, TBC1D5, TBC1D9, TBC1D9B, TCEA3, TCFL5, TCP11L1, TCTA, TDRD7, TECPR2,
TET2, TFAP2C, TFEB, TGFBI, THRA, TIPE1, TLE3, TMCC3, TMEFF1, TMEM158, TMEM165, TMEM171, TMEM179B, TMEM200B, TMEM223, TMEM229B, TMEM63B, TMOD2, TMSB10, TNFAIP2, TNFRSF11A, TNK2, TNNT1, TNS1, TOR1AIP1,
TP53I11, TP53I13, TP53INP1, TRIM24, TRIM34, TRIM6, TRPT1, TSLIG3C, TSPAN14, TSPAN15, TSPAN4, TSPAN9, TTC28, TUBA1A, TUBB2A, TUBB3, TUBB4B, TUBB6, TYRO3, UBAC1, UBASH3B, UBE2F, UBE2L6, UBE2Q2, UBTF,
UHMK1, UNC93B1, VCP, VEGFA, VGLL3, VGLL4, VPS4A, VPS9D1, VSTM2L, VWA1, WASF3, WFS1, WIPF1, WNT9A, XIAP, YIF1B, ZBTB10, ZBTB34, ZBTB4, ZDHHC24, ZFAND6, ZFHX3, ZFYVE28, ZNF362, ZNF512B,
ZNF618, ZNF704, ZNF880, ZNRF1, ZNRF2, ZSWIM6

Set: PMC10319845-mmc4.xlsx-231 EZH2 Pos siE Down up-EZH2 siEZH2 Up
Study: PMC10319845
